Organism: Homo sapiens
Source: Harmonizome dataset GO Biological Process Annotations 2015
Set type: biological process

Genes (84):
AVIL, APC, MAP6D1, CCNB1, OGA, SPECC1L, PDXP, LMOD3, CAPZA2, SPTAN1, LMOD2, HDAC6, KATNB1, SPTBN4, VILL, DSTN, SEMA5A, SPTBN5, SHROOM2, CLASP2, CKAP2, VIL1, BNIP3, EIF5A, TMOD2,
CFL1, CARMIL1, SPTB, CIB1, GSN, SH3BGRL3, ASPH, CAPZB, MID1, CAPZA1, F2RL1, NES, RIDA, ETF1, CFL2, TRIM54, ARHGEF2, TMOD1, DMTN, STMN2, IRAK3, TRPV4, CAPZA3, SPAST, SCIN,
TMOD4, SPTBN1, EML4, TMOD3, AURKB, SBDS, RDX, BMERB1, LMOD1, FGF13, UPF1, OGFOD1, LIMA1, TRIOBP, PER2, EPS8, SPTA1, EIF5AL1, ADD2, CLASP1, EIF5A2, TWF2, SLN, MID1IP1, MTRF1,
CAPG, SYNJ1, PLEK, AURKA, SPTBN2, ADD1, TNF, SETX, PLEKHH2

Set: regulation of protein complex disassembly
Any process that modulates the frequency, rate or extent of protein complex disassembly, the disaggregation of a protein complex into its constituent components. (Gene Ontology, GO_0043244)
Link: http://amigo.geneontology.org/amigo/term/GO:0043244
